Organism: Canis lupus familiaris
Source: Gene Ontology annotations
Aspect: molecular function
Evidence codes: IEA electronic annotation

Genes annotated directly (1):
- SCN5A (sodium voltage-gated channel alpha subunit 5): enables, IEA

GO term: voltage-gated sodium channel activity involved in bundle of His cell action potential
Enables the transmembrane transfer of a sodium ion by a voltage-gated channel through the plasma membrane of a bundle of His cardiac muscle cell contributing to the depolarization phase of an action potential. A voltage-gated channel is a channel whose open state is dependent on the voltage across the membrane in which it is embedded.
Identifier: GO:0086061
Synonyms: voltage-gated sodium channel activity involved in bundle of His cardiac muscle cell action potential
Parent terms: is a voltage-gated sodium channel activity involved in cardiac muscle cell action potential
